Organism: Homo sapiens
Source: Harmonizome dataset NURSA Protein Complexes
Set type: protein complex
Association: protein-protein complex associations by identification of protein in complex recovered using IP-MS
Measurement: protein complex by immuno-precipitation followed by mass spectrometry

Genes (279):
ABCF3 ABRAXAS1 ADNP ALYREF ANLN ANXA2 API5 ARFGAP2 ARHGAP18 ARHGEF2 ATAD5 ATG3 BABAM1 BABAM2 BARD1 BAZ1A BBX BLM BMP2K BRCA1 BRCC3 BRD4 C4B CABIN1 CAND1
CAPG CBR1 CBR3 CCAR2 CCT2 CCT4 CCT7 CDC23 CHD4 CHD5 CIT CKAP5 CLASP1 CLASP2 CNOT1 COPG1 CPD CTNND1 DAB2 DCD DCTN1 DDX17 DDX19A DDX21 DDX39A
DDX3Y DDX46 DDX5 DIAPH1 DIAPH3 DIDO1 DIMT1 DNAH5 DNAJA1 DNM2 DRG1 DSP EEF1A1 EEF1A2 EFCAB6 EHD4 EIF2S1 EIF3B EIF3D EIF4A1 EIF4A2 EIF4A3 EIF4G1 EIF5B ERCC3
FHL3 FLACC1 FLYWCH1 FNDC11 GATAD2A GATAD2B GCN1 GRB10 GSPT1 GTF2H3 GTF2I GTF2IRD1 GTF3C3 GTF3C4 HCFC1 HDAC1 HDLBP HELLS HLTF HMOX1 HNRNPK HNRNPM HNRNPU HSP90AA1 HSP90AB1
HSPA12A HSPA1B HSPA1L HSPA2 HSPA5 HSPA6 HSPA8 INTS1 IQGAP1 ITIH2 IWS1 KHDC4 KHDRBS1 KIF14 KIF22 KIF23 KIF2C KIFC1 KLC3 LARS1 LAS1L LMNA LOC100128714 LRCH1 MAD1L1
MAGED2 MAP2K7 MATR3 MBD3 MDC1 MKI67 MLH1 MRE11 MSH6 MTA2 MYBBP1A MYH10 MYH11 NACC1 NAT10 NCOR2 NDRG1 NELFB NEO1 NFAT5 NIBAN2 NMNAT1 NOLC1 NONO NOP56
NUCLEOLIN NUDC NUMA1 NUP153 NUP160 NUP214 NUP93 OTOF PAPSS2 PARP1 PATL1 PBRM1 PCBP1 PCBP2 PCBP3 PHF8 PIAS4 PIH1D2 PLA2G4A POLDIP3 POLR1A POLR1B POLR1C POLR1E PPP1CB
PRDX1 PRKAA1 PRPF40A PRPF6 PTBP1 PUF60 QKI RACGAP1 RAD50 RANGAP1 RAVER1 RBBP4 RBBP7 RBM14 RBM25 RBM26 RBM39 RFC1 RFC2 RFC3 RFC4 RFC5 RFX7 RIF1 RPA2
RPL11 RPL13 RPL18 RPL7 RPL8 RPS8 RTF1 RUVBL1 RUVBL2 RXRB SAMD1 SART1 SBNO1 SCAF11 SCRIB SEPTIN9 SF3A3 SFPQ SHMT1 SHMT2 SLC29A4 SMARCA4 SMARCA5 SMARCC1 SMARCC2
SMARCE1 SMC1A SMC3 SMC4 SNAPC4 SNRNP200 SNRPA1 SPACA7 SRP14 SRP68 STK25 SYMPK TANC1 TARDBP TBL3 TCOF1 TFIP11 TMPO TNPO1 TOP1 TOP1MT TOP2A TOP2B TPR TPX2
TRIM21 TRIM28 TRIM33 TRIP12 TRIP13 TUBA1C TUBA3E TUBB TUBB2A TUBB4B TUBB6 TUBB7P U2AF1 UBA52 UBTF UIMC1 USO1 VIM WAPL WASHC5 WIZ WRNIP1 XPO1 XRCC6 YEATS4
YTHDC2 YWHAB ZNF148 ZSWIM9

Gene set: BL2837 (UIMC1)
